Equus caballus: curated Gene Ontology annotations (part 1 of 6)
Source: UniProt-GOA
Evidence codes: EXP inferred from experiment; IDA direct assay; IMP mutant phenotype; IPI physical interaction; ISS sequence or structural similarity; NAS non-traceable author statement; TAS traceable author statement

(2S)-2-aminobutanoate:2-oxoglutarate transaminase activity (molecular function, GO:0120554)
- GOT1 (Aspartate aminotransferase, cytoplasmic): enables, ISS

1,4-alpha-glucan branching enzyme activity (molecular function, GO:0003844)
- GBE1 (1,4-alpha-glucan-branching enzyme): enables, ISS

15-hydroxyprostaglandin dehydrogenase (NAD+) activity (molecular function, GO:0016404)
- A2T0Y1 (15-hydroxyprostaglandin dehydrogenase [NAD(+)]): enables, ISS

2'-5'-oligoadenylate synthetase activity (molecular function, GO:0001730)
- Oas1 (2'-5' oligoadenylate synthase): enables, ISS
- OAS1 (2'-5' oligoadenylate synthase): enables, ISS

3',5'-cGMP-stimulated cyclic-nucleotide phosphodiesterase activity (molecular function, GO:0004118)
- PDE11A (Phosphodiesterase): enables, ISS
- PDE10A (Phosphodiesterase): enables, ISS
- PDE2A (Phosphodiesterase): enables, ISS

3',5'-cyclic-AMP phosphodiesterase activity (molecular function, GO:0004115)
- PDE2A: enables, ISS

3',5'-cyclic-GMP phosphodiesterase activity (molecular function, GO:0047555)
- PDE2A: enables, ISS

3-deoxyglucosone dehydrogenase (NAD+) activity (molecular function, GO:0106373)
- ALDH1A1 (Aldehyde dehydrogenase 1A1): enables, ISS

5'-nucleotidase activity (molecular function, GO:0008253)
- ACP3 (acid phosphatase): enables, ISS

5S rRNA binding (molecular function, GO:0008097)
- MDM2 (E3 ubiquitin-protein ligase Mdm2): enables, ISS

6-phosphofructokinase activity (molecular function, GO:0003872)
- PFKM (ATP-dependent 6-phosphofructokinase, muscle type): enables, ISS

7SK snRNA binding (molecular function, GO:0097322)
- CCNT1 (Cyclin-T1): enables, ISS

A2-type glycerophospholipase activity (molecular function, GO:0004623)
- PLA2G1B (Phospholipase A2): enables, ISS
- PLA2G4A (Cytosolic phospholipase A2): enables, ISS

ATP binding (molecular function, GO:0005524)
- PGK2 (Phosphoglycerate kinase 2): enables, ISS
- HSP90AA1 (Heat shock protein HSP 90-alpha): enables, ISS
- PGK1 (Phosphoglycerate kinase 1): enables, IDA PMID:450128

ATP hydrolysis activity (molecular function, GO:0016887)
- HSPA8 (Heat shock cognate 71 kDa protein): enables, ISS
- HSP90AA1: enables, ISS
- CFTR (Cystic fibrosis transmembrane conductance regulator): enables, ISS
- CLU (Clusterin): NOT enables, ISS
- HSPA5 (Endoplasmic reticulum chaperone BiP): enables, ISS
- ACTB (Actin, cytoplasmic 1): enables, ISS

BMP receptor binding (molecular function, GO:0070700)
- BMP2 (Bone morphogenetic protein 2): enables, ISS

D1 dopamine receptor binding (molecular function, GO:0031748)
- CAV2 (Caveolin-2): enables, ISS PMID:15569306

DH domain binding (molecular function, GO:0097161)
- EPHA4 (receptor protein-tyrosine kinase): enables, ISS

DNA binding (molecular function, GO:0003677)
- PPARGC1A (Peroxisome proliferator-activated receptor gamma coactivator 1-alpha): enables, ISS
- HMGB2 (High mobility group protein B2): enables, ISS
- DMRT3 (Doublesex and mab-3 related transcription factor 3, truncated): enables, IMP PMID:22932389
- ALB (Albumin): enables, ISS
- Scx (BHLH domain-containing protein): enables, ISS

DNA binding, bending (molecular function, GO:0008301)
- HMGB1 (High mobility group protein B1): enables, ISS
- HMGB2: enables, ISS
- K9K2L5 (High mobility group protein B1): enables, ISS

DNA-binding transcription factor activity (molecular function, GO:0003700)
- NFKB1 (Nuclear factor NF-kappa-B p105 subunit): enables, ISS
- TFAP2B (Transcription factor AP-2 C-terminal domain-containing protein): enables, ISS
- NKX3-1 (Homeobox protein Nkx-3.1): enables, ISS

DNA-binding transcription factor activity, RNA polymerase II-specific (molecular function, GO:0000981)
- MYC (Myc proto-oncogene protein): enables, ISS
- TFAP2B: enables, ISS
- TP53 (Cellular tumor antigen p53): enables, ISS
- NKX3-1: enables, ISS
- STAT1 (Signal transducer and activator of transcription): enables, ISS

DNA-binding transcription factor binding (molecular function, GO:0140297)
- EIF4E (Eukaryotic translation initiation factor 4E): enables, ISS
- PSIP1 (PC4 and SFRS1-interacting protein): enables, ISS

DNA-binding transcription repressor activity, RNA polymerase II-specific (molecular function, GO:0001227)
- SKI (Ski oncogene): enables, ISS

E-box binding (molecular function, GO:0070888)
- MYC: enables, ISS
- BMAL1 (Basic helix-loop-helix ARNT-like protein 1): enables, ISS
- Scx: enables, ISS

G protein-coupled receptor activity (molecular function, GO:0004930)
- F2R (Proteinase-activated receptor 1): enables, ISS

G protein-coupled serotonin receptor activity (molecular function, GO:0004993)
- HTR1B (5-hydroxytryptamine receptor 1B): enables, ISS
- HTR1A (5-hydroxytryptamine receptor 1A): enables, ISS

G-protein alpha-subunit binding (molecular function, GO:0001965)
- F2R: enables, ISS

G-protein beta-subunit binding (molecular function, GO:0031681)
- F2R: enables, ISS

GDP-mannose 4,6-dehydratase activity (molecular function, GO:0008446)
- GMDS (GDP-mannose 4,6 dehydratase): enables, ISS

GTP binding (molecular function, GO:0005525)
- ARL1 (ADP ribosylation factor like GTPase 1): enables, ISS

GTPase activator activity (molecular function, GO:0005096)
- RGS1 (Regulator of G protein signaling 1): enables, ISS

GTPase activity (molecular function, GO:0003924)
- ARL1: enables, ISS
- EEF1A1 (Elongation factor 1-alpha 1): enables, ISS

HLA-A specific activating MHC class I receptor activity (molecular function, GO:0030108)
- F7BJD8 (Cathepsin H): enables, ISS

Hsp90 protein binding (molecular function, GO:0051879)
- FKBP6 (Inactive peptidyl-prolyl cis-trans isomerase FKBP6): enables, ISS

L-aspartate:2-oxoglutarate transaminase activity (molecular function, GO:0004069)
- GOT1: enables, ISS
- GOT2 (Aspartate aminotransferase, mitochondrial): enables, ISS

L-cysteine transmembrane transporter activity (molecular function, GO:0033229)
- MFSD12 (Major facilitator superfamily domain-containing protein 12): enables, ISS

L-cysteine:2-oxoglutarate transaminase activity (molecular function, GO:0047801)
- GOT1: enables, ISS

L-iditol 2-dehydrogenase (NAD+) activity (molecular function, GO:0003939)
- SORD (Sorbitol dehydrogenase): enables, TAS PMID:15649778

MAP kinase phosphatase activity (molecular function, GO:0033549)
- DUSP29 (Dual specificity phosphatase 29): enables, ISS

N-acetylglucosamine-6-sulfatase activity (molecular function, GO:0008449)
- SULF1 (Extracellular sulfatase): enables, ISS

N-acylneuraminate cytidylyltransferase activity (molecular function, GO:0008781)
- F6VQY1 (N-acylneuraminate cytidylyltransferase): enables, ISS

NAD binding (molecular function, GO:0051287)
- ALDH1A1: enables, ISS PMID:12693930
- A2T0Y1: enables, ISS
- ALDH2 (Aldehyde dehydrogenase, mitochondrial): enables, ISS PMID:12693930

NAD+ binding (molecular function, GO:0070403)
- A2T0Y1: enables, ISS

NADH dehydrogenase (ubiquinone) activity (molecular function, GO:0008137)
- MT-ND2 (NADH-ubiquinone oxidoreductase chain 2): enables, ISS
- MT-ND5 (NADH-ubiquinone oxidoreductase chain 5): enables, ISS
- MT-ND3 (NADH-ubiquinone oxidoreductase chain 3): enables, ISS
- MT-ND6 (NADH-ubiquinone oxidoreductase chain 6): enables, ISS
- MT-ND4 (NADH-ubiquinone oxidoreductase chain 4): enables, ISS
- MT-ND4L (NADH-ubiquinone oxidoreductase chain 4L): enables, ISS
- MT-ND1 (NADH-ubiquinone oxidoreductase chain 1): enables, ISS

NADP+ binding (molecular function, GO:0070401)
- GMDS: enables, ISS

P-type sodium:potassium-exchanging transporter activity (molecular function, GO:0005391)
- ATP1A1 (Sodium/potassium-transporting ATPase subunit alpha-1): enables, ISS

PDZ domain binding (molecular function, GO:0030165)
- CXADR (Ig-like domain-containing protein): enables, ISS
- CRIPT (Cysteine-rich PDZ-binding protein): enables, ISS

RNA polymerase II cis-regulatory region sequence-specific DNA binding (molecular function, GO:0000978)
- NRF1 (Nuclear respiratory factor 1 NLS/DNA-binding dimerisation domain-containing protein): enables, ISS
- TP53: enables, ISS
- NKX3-1: enables, ISS
- BMAL1: enables, ISS

RNA polymerase II-specific DNA-binding transcription factor binding (molecular function, GO:0061629)
- CTNNB1 (Beta catenin 1): enables, ISS

S-(hydroxymethyl)glutathione dehydrogenase (NAD+) activity (molecular function, GO:0106322)
- ADH5 (Alcohol dehydrogenase class-3): enables, ISS

S-(hydroxymethyl)glutathione dehydrogenase (NADP+) activity (molecular function, GO:0106321)
- ADH5: enables, ISS

S-nitrosoglutathione reductase (NADH) activity (molecular function, GO:0080007)
- ADH5: enables, ISS

SH3 domain binding (molecular function, GO:0017124)
- DPYSL3 (Amidohydrolase-related domain-containing protein): enables, ISS

SMAD binding (molecular function, GO:0046332)
- SKI: enables, ISS
- MAGI2 (Membrane-associated guanylate kinase, WW and PDZ domain-containing protein 2): enables, ISS

TPR domain binding (molecular function, GO:0030911)
- HSP90AA1: enables, ISS
- HSP90AB1 (Heat shock protein HSP 90-beta): enables, ISS

WW domain binding (molecular function, GO:0050699)
- LITAF (LITAF domain-containing protein): enables, ISS

Wnt-protein binding (molecular function, GO:0017147)
- PTPRO (Receptor-type tyrosine-protein phosphatase O): enables, ISS

acetaldehyde dehydrogenase (NAD+) activity (molecular function, GO:0140087)
- ALDH1A1: enables, ISS

acetylcholinesterase activity (molecular function, GO:0003990)
- BCHE (Cholinesterase): enables, ISS

acid phosphatase activity (molecular function, GO:0003993)
- ACP3: enables, ISS

actin filament binding (molecular function, GO:0051015)
- TPM4 (Tropomyosin alpha-4 chain): enables, ISS
- AIF1 (Allograft inflammatory factor 1): enables, ISS

acylphosphatase activity (molecular function, GO:0003998)
- ACYP2 (Acylphosphatase-2): enables, IDA PMID:4294863

acyltransferase activity, transferring groups other than amino-acyl groups (molecular function, GO:0016747)
- PLA2G4A: enables, ISS

alcohol dehydrogenase (NAD+) activity (molecular function, GO:0004022)
- ADH5: enables, ISS

aldehyde dehydrogenase (NAD+) activity (molecular function, GO:0004029)
- ALDH1A1: enables, ISS
- ALDH2: enables, ISS

all-trans-retinyl-palmitate hydrolase, all-trans-retinol forming activity (molecular function, GO:0047376)
- PNLIP (Pancreatic triacylglycerol lipase): enables, ISS

alpha-actinin binding (molecular function, GO:0051393)
- ACTN1 (Actinin alpha 1): enables, ISS

aminobutyraldehyde dehydrogenase (NAD+) activity (molecular function, GO:0019145)
- ALDH1A1: enables, ISS

aminopeptidase activity (molecular function, GO:0004177)
- F7BJD8: enables, ISS

amyloid-beta binding (molecular function, GO:0001540)
- TGFB2 (Transforming growth factor beta): enables, ISS

arachidonate binding (molecular function, GO:0050544)
- ALOX5AP (Arachidonate 5-lipoxygenase-activating protein): enables, ISS

aralkylamine N-acetyltransferase activity (molecular function, GO:0004059)
- AANAT (Serotonin N-acetyltransferase): enables, ISS

aromatase activity (molecular function, GO:0070330)
- CYP19A1 (Aromatase): enables, ISS

arylsulfatase activity (molecular function, GO:0004065)
- SULF1: enables, ISS

benzaldehyde dehydrogenase (NAD+) activity (molecular function, GO:0018479)
- ALDH1A1: enables, ISS

beta-1 adrenergic receptor binding (molecular function, GO:0031697)
- MAGI2: enables, ISS

beta-catenin binding (molecular function, GO:0008013)
- CXADR: enables, ISS

bicarbonate transmembrane transporter activity (molecular function, GO:0015106)
- CFTR: enables, ISS

bile acid binding (molecular function, GO:0032052)
- PLA2G1B: enables, ISS

bubble DNA binding (molecular function, GO:0000405)
- HMGB1: enables, ISS
- K9K2L5: enables, ISS

cAMP binding (molecular function, GO:0030552)
- PDE10A: enables, ISS

cGMP binding (molecular function, GO:0030553)
- PDE11A: enables, ISS
- PDE2A: enables, ISS

cadherin binding (molecular function, GO:0045296)
- PTPRM (protein-tyrosine-phosphatase): enables, ISS

cadmium ion binding (molecular function, GO:0046870)
- MT3 (Metallothionein-3): enables, ISS

calcium ion binding (molecular function, GO:0005509)
- CAPN3 (Calpain-3): enables, ISS
- ANXA1 (Annexin A1): enables, ISS
- MMP13 (Collagenase 3): enables, ISS
- PLA2G4A: enables, ISS
- TNNC1 (Troponin C, slow skeletal and cardiac muscles): enables, ISS
- S100A6 (Protein S100-A6): enables, ISS
- CLEC3B (C-type lectin domain-containing protein): enables, ISS

calcium-dependent phospholipid binding (molecular function, GO:0005544)
- ANXA1: enables, ISS
- PLA2G4A: enables, ISS

calmodulin-dependent protein phosphatase activity (molecular function, GO:0033192)
- PPM1F (Protein phosphatase 1F): enables, ISS

carbohydrate binding (molecular function, GO:0030246)
- CD34 (CD34 molecule): enables, ISS

carbonate dehydratase activity (molecular function, GO:0004089)
- CA3 (Carbonic anhydrase 3): enables, ISS
- CA1 (Carbonic anhydrase 1): enables, ISS

carboxylesterase activity (molecular function, GO:0106435)
- ALDH2: enables, ISS

cardiolipin binding (molecular function, GO:1901612)
- GSDME (Gasdermin-E): enables, ISS

carnitine O-palmitoyltransferase activity (molecular function, GO:0004095)
- CPT1A (Carnitine O-palmitoyltransferase 1, liver isoform): enables, ISS

catalytic activity (molecular function, GO:0003824)
- CAPN3: enables, ISS

catechol O-methyltransferase activity (molecular function, GO:0016206)
- COMT (Catechol O-methyltransferase): enables, ISS

cell adhesion molecule binding (molecular function, GO:0050839)
- CXADR: enables, ISS

ceramide 1-phosphate binding (molecular function, GO:1902387)
- PLA2G4A: enables, ISS

chemoattractant activity (molecular function, GO:0042056)
- B1AB88 (C-C motif chemokine): enables, ISS
- VEGFA (Vascular endothelial growth factor A): enables, ISS

chemokine activity (molecular function, GO:0008009)
- B1AB88: enables, ISS

chloride channel activity (molecular function, GO:0005254)
- CFTR: enables, ISS

chloride channel inhibitor activity (molecular function, GO:0019869)
- CFTR: enables, ISS

chloride transmembrane transporter activity (molecular function, GO:0015108)
- CFTR: enables, ISS
- SLC4A1 (Anion exchange protein): enables, ISS

chloride:bicarbonate antiporter activity (molecular function, GO:0140900)
- SLC4A2 (Anion exchange protein 2): enables, ISS

cholesterol binding (molecular function, GO:0015485)
- APOD (Apolipoprotein D): enables, ISS

cholesterol monooxygenase (side-chain-cleaving) activity (molecular function, GO:0008386)
- CYP11A1 (Cholesterol side-chain cleavage enzyme, mitochondrial): enables, ISS

cholesterol transfer activity (molecular function, GO:0120020)
- STAR (Steroidogenic acute regulatory protein, mitochondrial): enables, ISS

cholinesterase activity (molecular function, GO:0004104)
- BCHE: enables, ISS

chondroitin sulfate binding (molecular function, GO:0035374)
- DPYSL3: enables, ISS

chromatin DNA binding (molecular function, GO:0031490)
- PPARGC1A: enables, ISS

chromatin binding (molecular function, GO:0003682)
- PSIP1: enables, ISS
- MED1 (Mediator of RNA polymerase II transcription subunit 1): enables, ISS

cis-regulatory region sequence-specific DNA binding (molecular function, GO:0000987)
- HMGB2: enables, ISS

collagen binding (molecular function, GO:0005518)
- MMP13: enables, ISS
- PAK1 (non-specific serine/threonine protein kinase): enables, ISS

connexin binding (molecular function, GO:0071253)
- CXADR: enables, ISS

copper ion binding (molecular function, GO:0005507)
- DBH (Dopamine beta-hydroxylase): enables, ISS
- MT3: enables, ISS
- IL1A (Interleukin-1 alpha): enables, ISS

coreceptor activity (molecular function, GO:0015026)
- RAMP2 (Receptor activity-modifying protein 2): enables, ISS

creatine kinase activity (molecular function, GO:0004111)
- CKB (Creatine kinase B-type): enables, ISS
- CKM (Creatine kinase M-type): enables, ISS

cyanamide hydratase activity (molecular function, GO:0018820)
- CA1: enables, ISS

cyclin-dependent protein serine/threonine kinase activator activity (molecular function, GO:0061575)
- CCNT1: enables, ISS

cysteine-type deubiquitinase activity (molecular function, GO:0004843)
- UCHL1 (Ubiquitin carboxyl-terminal hydrolase isozyme L1): enables, ISS

cysteine-type endopeptidase activator activity involved in apoptotic process (molecular function, GO:0008656)
- F7BJD8: enables, ISS

cysteine-type endopeptidase activity (molecular function, GO:0004197)
- F7BJD8: enables, ISS
- CASP1 (Caspase-1): enables, ISS

cysteine-type peptidase activity (molecular function, GO:0008234)
- CAPN3: enables, ISS
- F7BJD8: enables, ISS

cytochrome-c oxidase activity (molecular function, GO:0004129)
- MT-CO1 (Cytochrome c oxidase subunit 1): enables, ISS; contributes to, ISS
- MT-CO2 (Cytochrome c oxidase subunit 2): enables, ISS; contributes to, ISS
- MT-CO3 (Cytochrome c oxidase subunit 3): enables, ISS

cytokine activity (molecular function, GO:0005125)
- TIMP1 (Metalloproteinase inhibitor 1): enables, ISS
- INHBA (Inhibin beta A chain): enables, ISS
- VEGFA: enables, ISS
- IL18 (Interleukin-18): enables, ISS

cytoskeletal adaptor activity (molecular function, GO:0008093)
- GAS2L1 (Growth arrest specific 2 like 1): enables, ISS

cytoskeletal protein binding (molecular function, GO:0008092)
- NEBL (SH3 domain-containing protein): enables, ISS

deoxyribonuclease I activity (molecular function, GO:0004530)
- DNASE1 (Deoxyribonuclease-1): enables, ISS

dolichyl-diphosphooligosaccharide-protein glycotransferase activity (molecular function, GO:0004579)
- STT3A (Dolichyl-diphosphooligosaccharide--protein glycosyltransferase subunit STT3A): enables, ISS

dopamine beta-monooxygenase activity (molecular function, GO:0004500)
- DBH: enables, ISS

double-stranded DNA binding (molecular function, GO:0003690)
- HMGB2: enables, ISS

double-stranded RNA binding (molecular function, GO:0003725)
- OAS1: enables, ISS

endopeptidase activity (molecular function, GO:0004175)
- NAPSA (Napsin A aspartic peptidase): enables, ISS
- MMP13: enables, ISS
- F7BJD8: enables, ISS

endothelin receptor activity (molecular function, GO:0004962)
- EDNRB (Endothelin receptor type B): enables, ISS

enterobactin binding (molecular function, GO:1903981)
- ALB: enables, ISS

enzyme activator activity (molecular function, GO:0008047)
- ARL1: enables, ISS

enzyme binding (molecular function, GO:0019899)
- EIF4E: enables, ISS

ephrin receptor activity (molecular function, GO:0005003)
- EPHA1 (receptor protein-tyrosine kinase): enables, ISS
- EPHA4: enables, ISS

erythropoietin receptor binding (molecular function, GO:0005128)
- EPO (Erythropoietin): enables, ISS

estrogen 2-hydroxylase activity (molecular function, GO:0101021)
- CYP19A1: enables, ISS

eukaryotic initiation factor 4E binding (molecular function, GO:0008190)
- ANGEL1 (RNA 2',3'-cyclic phosphatase ANGEL1): enables, ISS
- EIF4EBP1 (Eukaryotic translation initiation factor 4E binding protein 1): enables, ISS
- EIF4G1 (Eukaryotic translation initiation factor 4 gamma 1): enables, ISS

eukaryotic initiation factor 4G binding (molecular function, GO:0031370)
- EIF4E: enables, ISS

fatty acid binding (molecular function, GO:0005504)
- ALB: enables, ISS

ferroxidase activity (molecular function, GO:0004322)
- FTH1 (Ferritin heavy chain): enables, ISS

fibronectin binding (molecular function, GO:0001968)
- VEGFA: enables, ISS

follicle-stimulating hormone activity (molecular function, GO:0016913)
- FSHB (Follitropin subunit beta): enables, ISS
- CGA (Glycoprotein hormones alpha chain): enables, ISS

follicle-stimulating hormone receptor activity (molecular function, GO:0004963)
- FSHR (Follicle-stimulating hormone receptor): enables, ISS

four-way junction DNA binding (molecular function, GO:0000400)
- HMGB1: enables, ISS
- HMGB2: enables, ISS
- K9K2L5: enables, ISS

fructokinase activity (molecular function, GO:0008865)
- HK2 (Hexokinase-2): enables, ISS

fructose binding (molecular function, GO:0070061)
- SLC2A5 (Solute carrier family 2, facilitated glucose transporter member 5): enables, ISS

fructose transmembrane transporter activity (molecular function, GO:0005353)
- SLC2A5: enables, ISS

glucokinase activity (molecular function, GO:0004340)
- HK2: enables, ISS

glutathione binding (molecular function, GO:0043295)
- PTGES (Prostaglandin E synthase): enables, ISS

glutathione peroxidase activity (molecular function, GO:0004602)
- PTGES: enables, ISS

glutathione transferase activity (molecular function, GO:0004364)
- PTGES: enables, ISS

growth factor activity (molecular function, GO:0008083)
- VEGFA: enables, ISS

heme binding (molecular function, GO:0020037)
- CYP19A1: enables, ISS
- CYP11A1: enables, ISS
- CYCS (Cytochrome c): enables, IDA PMID:4344990
- CYP17A1 (Steroid 17-alpha-hydroxylase/17,20 lyase): enables, ISS
- PTGS2 (Prostaglandin G/H synthase 2): enables, ISS

heparin binding (molecular function, GO:0008201)
- VEGFA: enables, ISS
- CXCL8 (Interleukin-8): enables, ISS
- CLEC3B: enables, ISS

hexokinase activity (molecular function, GO:0004396)
- HK2: enables, ISS

hormone activity (molecular function, GO:0005179)
- PTH (Parathyroid hormone): enables, ISS
- BGLAP (Osteocalcin): enables, ISS
- PTHLH (Parathyroid hormone-related protein): enables, ISS

hyaluronan synthase activity (molecular function, GO:0050501)
- Q8HZJ3 (Hyaluronan synthase 2): enables, ISS

hyaluronic acid binding (molecular function, GO:0005540)
- HYAL3 (Hyaluronidase): enables, ISS

hyaluronoglucuronidase activity (molecular function, GO:0033906)
- HYAL3: enables, ISS

hyalurononglucosaminidase activity (molecular function, GO:0004415)
- HYAL3: enables, ISS

identical protein binding (molecular function, GO:0042802)
- BCHE: enables, IPI with UniProtKB:Q9N1N9 PMID:22889087
- TLR9 (Toll-like receptor 9): enables, IPI with UniProtKB:Q2EEY0 PMID:25686612
- CYCS: enables, IPI with UniProtKB:P00004 PMID:20615990
- TPM4: enables, ISS
- DPYSL3: enables, ISS
- TGFB3 (Transforming growth factor beta-3 proprotein): enables, ISS
- F6QQS4 (Modulator of VRAC current 1): enables, ISS
- MSTN (Growth/differentiation factor 8): enables, ISS
- Q52MQ6 (Integrin beta): enables, ISS

inositol bisphosphate phosphatase activity (molecular function, GO:0016312)
- INPP5K (Inositol polyphosphate 5-phosphatase K): enables, ISS

insulin-like growth factor binding (molecular function, GO:0005520)
- IGF1R (Tyrosine-protein kinase receptor): enables, ISS

insulin-like growth factor receptor binding (molecular function, GO:0005159)
- IGF1 (Insulin-like growth factor 1): enables, ISS

integrin binding (molecular function, GO:0005178)
- IGF2 (Insulin-like growth factor 2): enables, ISS
- IL1B (Interleukin-1 beta): enables, ISS
- Q52MQ6: enables, ISS

interleukin-18 receptor binding (molecular function, GO:0045515)
- IL18: enables, ISS

intracellularly ATP-gated chloride channel activity (molecular function, GO:0005260)
- CFTR: enables, ISS

iron ion binding (molecular function, GO:0005506)
- FTL (Ferritin light chain): enables, ISS

kinase activator activity (molecular function, GO:0019209)
- EEF1A1: enables, ISS

kinase activity (molecular function, GO:0016301)
- B1AB88: enables, ISS

lipid binding (molecular function, GO:0008289)
- CYCS: enables, IDA PMID:23066867

lipopolysaccharide immune receptor activity (molecular function, GO:0001875)
- TLR4 (Toll-like receptor 4): enables, ISS

lipoprotein lipase activity (molecular function, GO:0004465)
- LPL (Lipoprotein lipase): enables, ISS

lysophosphatidic acid phosphatase activity (molecular function, GO:0052642)
- ACP3: enables, ISS

manganese ion binding (molecular function, GO:0030145)
- SOD2 (Superoxide dismutase [Mn], mitochondrial): enables, ISS

metalloaminopeptidase activity (molecular function, GO:0070006)
- ENPEP (Aminopeptidase): enables, ISS

metallodipeptidase activity (molecular function, GO:0070573)
- DPEP1 (Dipeptidase): enables, ISS

metalloendopeptidase activity (molecular function, GO:0004222)
- MMP13: enables, ISS
- MME (Neprilysin): enables, ISS
- MMP3 (Stromelysin-1): enables, ISS

metalloendopeptidase inhibitor activity (molecular function, GO:0008191)
- TIMP1: enables, ISS

miRNA binding (molecular function, GO:0035198)
- QKI (KH domain-containing RNA-binding protein QKI): enables, ISS

microtubule binding (molecular function, GO:0008017)
- GAS2L1: enables, ISS
- CRIPT: enables, ISS

misfolded protein binding (molecular function, GO:0051787)
- CLU: enables, ISS

modified amino acid binding (molecular function, GO:0072341)
- DPEP1: enables, ISS

molecular adaptor activity (molecular function, GO:0060090)
- CAPN3: enables, ISS

molecular condensate scaffold activity (molecular function, GO:0140693)
- CCNT1: enables, ISS
- TP53: enables, ISS

monoamine oxidase activity (molecular function, GO:0097621)
- MAOA (Amine oxidase [flavin-containing] A): enables, ISS

nitric-oxide synthase regulator activity (molecular function, GO:0030235)
- HSP90AA1: enables, ISS
- HSP90AB1: enables, ISS

nitrite reductase activity (molecular function, GO:0098809)
- MB (Myoglobin): enables, IDA PMID:32891753

non-sequence-specific DNA binding, bending (molecular function, GO:0044378)
- HMGB1: enables, ISS
- HMGB2: enables, ISS
- F6XH74 (High mobility group protein B1): enables, ISS
- K9K2L5: enables, ISS

nuclear estrogen receptor binding (molecular function, GO:0030331)
- NKX3-1: enables, ISS

nuclear receptor activity (molecular function, GO:0004879)
- NKX3-1: enables, ISS

nuclear thyroid hormone receptor binding (molecular function, GO:0046966)
- MED1: enables, ISS

outward rectifier potassium channel activity (molecular function, GO:0015271)
- KCNK2 (Potassium channel domain-containing protein): enables, ISS

oxygen binding (molecular function, GO:0019825)
- ALB: contributes to, ISS

oxygen carrier activity (molecular function, GO:0005344)
- MB: enables, ISS

oxysterol binding (molecular function, GO:0008142)
- CAV1 (Caveolin-1): enables, ISS

pattern recognition receptor activity (molecular function, GO:0038187)
- TLR9: enables, IDA PMID:25686612

peptidase activity (molecular function, GO:0008233)
- MMP1 (Interstitial collagenase): enables, ISS
- CAPN3: enables, ISS
- NAPSA: enables, ISS
- MMP3: enables, ISS

peptide binding (molecular function, GO:0042277)
- MME: enables, ISS

peptide hormone receptor binding (molecular function, GO:0051428)
- PTH: enables, ISS
- PTHLH: enables, ISS

peptidyl-prolyl cis-trans isomerase activity (molecular function, GO:0003755)
- FKBP6: NOT enables, ISS
- PPIB (Peptidyl-prolyl cis-trans isomerase): enables, ISS

peroxidase activity (molecular function, GO:0004601)
- EPX (Eosinophil peroxidase): enables, IDA (has input bromide; has input chloride) PMID:11485572; enables, IDA (has input bromide; has input thiocyanate; has input chloride) PMID:11485572
- MB: enables, ISS

phenylacetaldehyde dehydrogenase (NAD+) activity (molecular function, GO:0008957)
- ALDH2: enables, ISS

phosphatase activator activity (molecular function, GO:0019211)
- BMP2: enables, ISS

phosphatase activity (molecular function, GO:0016791)
- ACP3: enables, ISS

phosphatase binding (molecular function, GO:0019902)
- MAGI2: enables, ISS

phosphatidate cytidylyltransferase activity (molecular function, GO:0004605)
- CDS1 (Phosphatidate cytidylyltransferase): enables, ISS

phosphatidylcholine lysophospholipase A1 activity (molecular function, GO:0004622)
- PLA2G4A: enables, ISS

phosphatidylinositol 3-kinase binding (molecular function, GO:0043548)
- TYRO3 (Tyrosine-protein kinase receptor TYRO3): enables, ISS

phosphatidylinositol phosphate 5-phosphatase activity (molecular function, GO:0034595)
- INPP5K: enables, ISS

phosphatidylinositol trisphosphate phosphatase activity (molecular function, GO:0034594)
- INPP5K: enables, ISS

phosphatidylinositol-3,4,5-trisphosphate 5-phosphatase activity (molecular function, GO:0034485)
- INPP5K: enables, ISS

phosphatidylinositol-3-phosphate binding (molecular function, GO:0032266)
- PLA2G4A: enables, ISS

phosphatidylinositol-3-phosphate phosphatase activity (molecular function, GO:0004438)
- MTMR1 (phosphatidylinositol-3,5-bisphosphate 3-phosphatase): enables, ISS

phosphatidylinositol-4,5-bisphosphate binding (molecular function, GO:0005546)
- GSDME: enables, ISS

phosphatidylinositol-4,5-bisphosphate phospholipase C activity (molecular function, GO:0004435)
- PLCG2 (1-phosphatidylinositol 4,5-bisphosphate phosphodiesterase gamma): enables, ISS
- PLCB1 (1-phosphatidylinositol 4,5-bisphosphate phosphodiesterase): enables, ISS

phosphatidylinositol-4-phosphate binding (molecular function, GO:0070273)
- PLA2G4A: enables, ISS

phosphatidylinositol-5-phosphate binding (molecular function, GO:0010314)
- PLA2G4A: enables, ISS

phosphoglycerate kinase activity (molecular function, GO:0004618)
- PGK2: enables, ISS
- PGK1: enables, ISS; enables, NAS PMID:450128

phospholipase D activator activity (molecular function, GO:1990583)
- ARL1: enables, ISS

phospholipase activator activity (molecular function, GO:0016004)
- B1AB88: enables, ISS

phospholipase binding (molecular function, GO:0043274)
- PLA2R1 (Secretory phospholipase A2 receptor): enables, ISS

phospholipid binding (molecular function, GO:0005543)
- DEFA1 (Alpha-defensin 1): enables, IDA PMID:25769951
- F3 (Tissue factor): enables, ISS

platelet-derived growth factor receptor binding (molecular function, GO:0005161)
- VEGFA: enables, ISS

potassium ion leak channel activity (molecular function, GO:0022841)
- KCNK2: enables, ISS

potassium:proton antiporter activity (molecular function, GO:0015386)
- SLC9A9 (Sodium/hydrogen exchanger 9): enables, ISS

primary methylamine oxidase activity (molecular function, GO:0008131)
- MAOA: enables, ISS

promoter-specific chromatin binding (molecular function, GO:1990841)
- TP53: enables, ISS

prostaglandin E receptor activity (molecular function, GO:0004957)
- PTGER4 (Prostaglandin E2 receptor EP4 subtype): enables, ISS
- A2T0Y1: enables, ISS

prostaglandin-D synthase activity (molecular function, GO:0004667)
- PTGDS (Prostaglandin-H2 D-isomerase): enables, ISS

prostaglandin-E synthase activity (molecular function, GO:0050220)
- PTGES: enables, ISS

prostaglandin-I synthase activity (molecular function, GO:0008116)
- PTGIS (Prostacyclin synthase): enables, ISS

prostaglandin-endoperoxide synthase activity (molecular function, GO:0004666)
- PTGS2: enables, ISS

protein binding (molecular function, GO:0005515)
- TGFB1 (Transforming growth factor beta-1 proprotein): enables, ISS
- C3 (Alpha-macroglobulin-like TED domain-containing protein): enables, IPI with UniProtKB:P10228 PMID:7483825; enables, IPI with UniProtKB:Q6F4H9 PMID:7483825
- CYCS: enables, IPI with UniProtKB:O14727 PMID:11112785
- E0A923 (Transforming growth factor beta): enables, ISS
- CXCL8: enables, IPI with UniProtKB:P28967 PMID:19074431
